Organism: Arabidopsis thaliana
Source: Gene Ontology annotations
Aspect: cellular component
Evidence codes: IBA biological aspect of ancestor; IDA direct assay; IEA electronic annotation; TAS traceable author statement

Genes annotated directly (14):
- AGO4 (Argonaute family protein): located in, IDA PMID:16839879; IEA
- AT1G06960 (RNA-binding (RRM/RBD/RNP motifs) family protein): located in, IDA PMID:9819359; IEA
- AT1G13030 (sphere organelles protein-like protein): is active in, IBA | located in, IEA
- AT1G30545 (S-adenosyl-L-methionine-dependent methyltransferase superfamily protein): located in, IEA
- AT1G30550 (S-adenosyl-L-methionine-dependent methyltransferase superfamily protein): located in, IEA
- AT1G49590 (C2H2 and C2HC zinc fingers superfamily protein): located in, IDA PMID:23524848; IEA
- emb1220 (pre-mRNA processing ribonucleoprotein binding region-containing protein): located in, IDA PMID:25684655; IEA
- EMB2770 (pre-mRNA splicing factor-like protein): located in, IDA PMID:23877244; IEA
- IMP4 (Ribosomal RNA processing Brix domain protein): located in, TAS PMID:14505352
- LKP2 (LOV KELCH protein 2): located in, IDA PMID:15937324
- NOP10 (nucleolar RNA-binding Nop10p family protein): located in, IDA PMID:15133128
- smB (small nuclear ribonucleoprotein associated protein B): located in, IDA PMID:15133128
- U2A' (U2 small nuclear ribonucleoprotein A): located in, IDA PMID:15133128
- U2B'' (U2 small nuclear ribonucleoprotein B): located in, IDA PMID:15133128; IDA PMID:16624863; IDA PMID:9819359; IEA

Shown not to apply (1):
- HYL1 (dsRNA-binding domain-like superfamily protein): located in, IDA PMID:17369351

GO term: Cajal body
A class of nuclear body, first seen after silver staining by Ramon y Cajal in 1903, enriched in small nuclear ribonucleoproteins, and certain general RNA polymerase II transcription factors; ultrastructurally, they appear as a tangle of coiled, electron-dense threads roughly 0.5 micrometers in diameter; involved in aspects of snRNP biogenesis; the protein coilin serves as a marker for Cajal bodies. Some argue that Cajal bodies are the sites for preassembly of transcriptosomes, unitary particles involved in transcription and processing of RNA.
Identifier: GO:0015030
Synonyms: coiled body
Parent terms: is a nuclear ribonucleoprotein granule
